R9AR(WBbt:0003970)
Caenorhabditis elegans, WormEnrichr library Anatomic Associations WormBase 2018

Set type: genes associated with an anatomical structure

Genes (28):
- arl-13 (ADP-ribosylation factor-like protein 13B)
- arl-6 (ADP-ribosylation factor-like protein 6)
- bbs-1 (BBSome complex member BBS1)
- bbs-2 (BBSome complex member bbs-2)
- bbs-5 (BBSome complex member bbs-5)
- bbs-8 (Tetratricopeptide repeat protein 8)
- cat-2 (Biopterin-dependent aromatic amino acid hydroxylase family profile domain-containing protein;Tyrosine 3-monooxygenase)
- ceh-13 (Homeobox protein ceh-13)
- che-13 (Intraflagellar transport protein che-13)
- che-2 (WD_REPEATS_REGION domain-containing protein)
- dmd-3 (Doublesex- and mab-3-related transcription factor dmd-3)
- eat-20 (Abnormal pharyngeal pumping eat-20)
- ida-1 (Receptor-type tyrosine-protein phosphatase-like ida-1)
- ins-2 (putative insulin-like peptide beta-type 2)
- ldb-1 (LIM domain-binding protein 1;LIM interaction domain-containing protein)
- lov-1 (Location of vulva defective 1)
- mab-20 (Semaphorin-2A)
- mab-21 (Protein male abnormal 21)
- mab-23 (DM domain-containing protein mab-23)
- mab-3 (Protein male abnormal 3)
- mec-6 (Mechanosensory abnormality protein 6)
- nphp-1 (Nephrocystin-1-like protein)
- osm-12 (BBSome complex member bbs-7)
- osm-5 (Intraflagellar transport protein 88 homolog)
- pkd-2 (Polycystin-2)
- sop-3 (Mediator complex subunit 1;Mediator of RNA polymerase II transcription subunit 1.1)
- ten-1 (EGF-like domain-containing protein;Teneurin-1;Tox-GHH domain-containing protein)
- unc-130 (Forkhead box protein unc-130)
